# proline-tRNA ligase activity

Organism: Saccharomyces cerevisiae S288C
Source: Gene Ontology annotations
Aspect: molecular function
Evidence codes: IBA biological aspect of ancestor; IDA direct assay; IEA electronic annotation; ISS sequence or structural similarity

Catalysis of the reaction: ATP + L-proline + tRNA(Pro) = AMP + diphosphate + L-prolyl-tRNA(Pro).

Genes annotated directly (2):
- AIM10 (putative proline--tRNA ligase AIM10): enables, IEA; IBA; ISS PMID:9392082
- YHR020W (proline--tRNA ligase): enables, IDA PMID:16864571; IEA; IBA

Identifier: GO:0004827
Synonyms: prolyl-tRNA synthetase activity
Parent terms: is a aminoacyl-tRNA ligase activity
